GO term: L-serine transmembrane transporter activity
Species: Rattus norvegicus
Database: Gene Ontology annotations
Description: Enables the transfer of L-serine from one side of a membrane to the other. L-serine is the L-enantiomer of 2-amino-3-hydroxypropanoic acid.
Identifier: GO:0015194
Parent terms: is a L-amino acid transmembrane transporter activity
Aspect: molecular function
Evidence codes: IDA direct assay; IMP mutant phenotype; ISO sequence orthology; ISS sequence or structural similarity

Genes annotated directly (6):
- Sfxn1 (sideroflexin 1): enables, ISS; ISO
- Sfxn3 (sideroflexin 3): enables, ISS; ISO
- Slc1a4 (solute carrier family 1 member 4): enables, IDA PMID:12885409; IMP PMID:15099708; ISO
- Slc1a5 (solute carrier family 1 member 5): enables, IDA PMID:12885409
- Slc38a2 (solute carrier family 38, member 2): enables, IDA PMID:15218073
- Slc38a5 (solute carrier family 38, member 5): enables, IDA PMID:15218073; ISO
